Organism: Homo sapiens
Source: miEAA, miRPathDB WikiPathways mature

microRNAs (56):
hsa-miR-101-3p hsa-miR-125a-5p hsa-miR-125b-5p hsa-miR-126-3p hsa-miR-1268a hsa-miR-1268b hsa-miR-128-3p hsa-miR-138-1-3p hsa-miR-138-5p hsa-miR-141-3p hsa-miR-143-3p hsa-miR-145-5p hsa-miR-148a-3p hsa-miR-152-3p hsa-miR-155-5p hsa-miR-15a-5p hsa-miR-15b-5p hsa-miR-16-5p hsa-miR-184 hsa-miR-193a-5p hsa-miR-195-5p hsa-miR-196b-5p hsa-miR-19a-3p hsa-miR-203a-3p hsa-miR-208a-3p
hsa-miR-208b-3p hsa-miR-214-3p hsa-miR-218-5p hsa-miR-22-3p hsa-miR-27a-3p hsa-miR-2861 hsa-miR-29b-3p hsa-miR-422a hsa-miR-424-5p hsa-miR-4261 hsa-miR-448 hsa-miR-450a-2-3p hsa-miR-451a hsa-miR-486-5p hsa-miR-487a-3p hsa-miR-494-3p hsa-miR-496 hsa-miR-497-5p hsa-miR-499a-5p hsa-miR-542-3p hsa-miR-550a-3p hsa-miR-5571-3p hsa-miR-5581-3p hsa-miR-585-3p hsa-miR-625-3p
hsa-miR-668-3p hsa-miR-6853-5p hsa-miR-6857-5p hsa-miR-7-5p hsa-miR-708-5p hsa-miR-744-5p

microRNA set: Translation inhibitors in chronically activated PDGFRA cells
